# pyrimidine ribonucleoside biosynthetic process

Organism: Aspergillus nidulans FGSC A4
Source: Gene Ontology annotations
Aspect: biological process
Evidence codes: IBA biological aspect of ancestor

The chemical reactions and pathways resulting in the formation of any ribonucleoside, a nucleoside in which a pyrimidine base is linked to a ribose (beta-D-ribofuranose) molecule.

Genes annotated directly (1):
- ANIA_05884 (orotate phosphoribosyltransferase pyrF): involved in, IBA

Further genes annotated to more specific terms (1):
ANIA_11146

Identifier: GO:0046132
Synonyms: pyrimidine ribonucleoside anabolism; pyrimidine ribonucleoside biosynthesis; pyrimidine ribonucleoside formation; pyrimidine ribonucleoside synthesis
Parent terms: is a ribonucleoside biosynthetic process; is a pyrimidine ribonucleoside metabolic process; is a pyrimidine nucleoside biosynthetic process
Child terms with annotated genes: uridine biosynthetic process (1)
